Set: suppurativa
Species: Homo sapiens
Database: Harmonizome dataset GeneRIF Biological Term Annotations
Set type: biological term
Association: gene-biological term associations from literature-supported statements describing functions of genes
Measurement: association by literature curation

Genes (16):
NCSTN, TNF, IL12RB1, PSENEN, MMP2, PSEN1, IL2RA, IL17A, PGP, NOD2, S100A9, CYP1A1, S100A8, IL23A, SHH, IL12B
